Organism: Mus musculus
Source: singleCellBase
Tissue: Lung

Markers, PMID 28886382 (1):
- Tagln (transgelin)

Markers, PMID 28886382 (2):
- Acta2 (actin alpha 2, smooth muscle, aorta)
- Aoc3 (amine oxidase, copper containing 3)

Markers, PMID 30848683 (1):
- Acta2 (actin alpha 2, smooth muscle, aorta)

Markers, PMID 32059772 (1):
Ighmbp2

Markers, PMID 32473656 (11):
Acta2, Aspn, Bmp5, Enpp2, Grem2, Hhip, Igfbp3, Lum, Mustn1, Myh11, Tagln

Cell type: Myofibroblasts, Lung
Papers: Distinct Mesenchymal Lineages and Niches Promote Epithelial Self-Renewal and Myofibrogenesis in the Lung | Defining the Activated Fibroblast Population in Lung Fibrosis Using Single-Cell Sequencing | Epithelial Vegfa Specifies a Distinct Endothelial Population in the Mouse Lung | MYC Drives Temporal Evolution of Small Cell Lung Cancer Subtypes by Reprogramming Neuroendocrine Fate
